Relations of Homo sapiens FDX2 in curated interaction databases, through Pathway Commons

FDX2 interacts with ACO2 (BioGRID) [PMID 31536960]; ACSF2 (BioGRID) [PMID 31536960]; ACTB (BioGRID) [PMID 31536960]; ADPRS (BioGRID) [PMID 31536960]; ALDH7A1 (BioGRID) [PMID 31536960]; ANXA5 (BioGRID) [PMID 31536960]; APP (BioGRID) [PMID 21832049]; C6orf62 (BioGRID) [PMID 33961781]; CCS (BioGRID) [PMID 31536960]; COA7 (BioGRID) [PMID 31536960]; CPOX (BioGRID) [PMID 31536960]; DOCK10 (BioGRID) [PMID 31536960]; ETHE1 (BioGRID) [PMID 31536960]; FDX1 (BioGRID) [PMID 20547883, 31536960]; GCSH (BioGRID) [PMID 31536960]; GFPT2 (IntAct/BioGRID) [PMID 28514442]; GMPS (BioGRID) [PMID 31536960]; GPI (BioGRID) [PMID 31536960]; GSTO1 (BioGRID) [PMID 31536960]; GSTP1 (BioGRID) [PMID 31536960]; HDHD3 (BioGRID) [PMID 31536960]; IDH2 (BioGRID) [PMID 31536960]; LHX4 (IntAct/BioGRID) [PMID 25416956]; MEOX2 (BioGRID) [PMID 32296183]; NDUFAB1 (BioGRID) [PMID 31536960].
FDX2 interacts with NIT2 (BioGRID) [PMID 31536960]; PGM1 (BioGRID) [PMID 31536960]; PMPCB (BioGRID) [PMID 31536960]; POGLUT3 (BioGRID) [PMID 31536960]; PPA1 (BioGRID) [PMID 31536960]; PRDX6 (BioGRID) [PMID 31536960]; SOD1 (BioGRID) [PMID 31536960]; SUCLG1 (BioGRID) [PMID 31536960]; SUCLG2 (BioGRID) [PMID 31536960]; TPI1 (BioGRID) [PMID 31536960]; TXNL1 (BioGRID) [PMID 31536960].
FDX2 is affected by pyridoxal 5'-phosphate(2-) (IntAct) [PMID 14681455, 27519411, 29097656, 29219157, 34199378].
FDX2 is in a complex with FXN (IntAct) [PMID 14681455, 27519411, 29097656, 29219157, 34199378]; ISCU (IntAct) [PMID 14681455, 27519411, 29097656, 29219157, 34199378]; LYRM4 (IntAct) [PMID 14681455, 27519411, 29097656, 29219157, 34199378]; NDUFAB1 (IntAct) [PMID 14681455, 27519411, 29097656, 29219157, 34199378]; NFS1 (IntAct) [PMID 14681455, 27519411, 29097656, 29219157, 34199378].